Organism: Candida albicans SC5314
Source: Gene Ontology annotations
Aspect: cellular component
Evidence codes: IBA biological aspect of ancestor; IEA electronic annotation

Genes annotated directly (4):
- CAALFM_C205350CA (uncharacterized protein): part of, IEA; IBA
- CAALFM_C300940WA: part of, IBA
- CAALFM_CR05460WA (uncharacterized protein): part of, IBA
- CAALFM_C604470CA: part of, IBA

GO term: Dsc E3 ubiquitin ligase complex
An E3 ubiquitin ligase complex localized to the ER and Golgi membrane. In fission yeast comprises Dsc1, 2, 3 and 4. Involved in the processes of fission yeast sre1 (human SREBP) transcriptional activator proteolytic cleavage, the multivesicular body (MVB) pathway, and a post-endoplasmic reticulum pathway for protein catabolism.
Identifier: GO:0044695
Parent terms: is a ubiquitin ligase complex; is a membrane protein complex; part of organelle membrane
